# Hemorrhagic Fever, Crimean

Organism: Homo sapiens
Source: DisGeNET, all sources
Class: Disease or Syndrome

Score below 0.1, mostly text-mined (47):
- IL6 (interleukin 6)
- IFNA1 (interferon alpha 1)
- ISG15 (ISG15 ubiquitin like modifier)
- IFNA13 (interferon alpha 13)
- IFNAR2 (interferon alpha and beta receptor subunit 2)
- IFNG (interferon gamma)
- PDPN (podoplanin)
- ANK2 (ankyrin 2)
- AQP6 (aquaporin 6)
- CA1 (carbonic anhydrase 1)
- CA2 (carbonic anhydrase 2)
- CAT (catalase)
- CD34 (CD34 molecule)
- CCR5 (C-C motif chemokine receptor 5)
- CP (ceruloplasmin)
- CRP (C-reactive protein)
- F2 (coagulation factor II, thrombin)
- GPT (glutamic--pyruvic transaminase)
- HLA-A (major histocompatibility complex, class I, A)
- HMGB1 (high mobility group box 1)
- HSPA4 (heat shock protein family A (Hsp70) member 4)
- ICAM1 (intercellular adhesion molecule 1)
- IFNA17 (interferon alpha 17)
- IL10 (interleukin 10)
- IRF3 (interferon regulatory factor 3)
- LSAMP (limbic system associated membrane protein)
- MPO (myeloperoxidase)
- NFKB1 (nuclear factor kappa B subunit 1)
- PON1 (paraoxonase 1)
- S100A10 (S100 calcium binding protein A10)
- SMARCA1 (SNF2 related chromatin remodeling ATPase 1)
- STAT1 (signal transducer and activator of transcription 1)
- TGFB1 (transforming growth factor beta 1)
- TLR3 (toll like receptor 3)
- TNF (tumor necrosis factor)
- MBTPS1 (membrane bound transcription factor peptidase, site 1)
- SLC17A5 (solute carrier family 17 member 5)
- LAMP3 (lysosome associated membrane protein 3)
- TLR7 (toll like receptor 7)
- TLR8 (toll like receptor 8)
- TLR9 (toll like receptor 9)
- HHAT (hedgehog acyltransferase)
- NOX5 (NADPH oxidase 5)
- TLR10 (toll like receptor 10)
- ZUP1 (zinc finger containing ubiquitin peptidase 1)
- IFNL3 (interferon lambda 3)
- CD24 (CD24 molecule)

UMLS: C0019099
